Organism: Homo sapiens
Source: Rat Genome Database disease ontology annotations
Further genes annotated only to more specific terms: 14621
Evidence codes: ISO sequence orthology; ISS sequence or structural similarity

Genes annotated directly (2):
- DEFB119 (defensin beta 119): ISS from MouseDO
- SMAD2 (SMAD family member 2): ISO PMID:16141389

Disease: female reproductive system disease
A reproductive system disease that impairs the ability to reproduce and is located in the uterus, vagina, cervix, ovaries or fallopian tubes.
Identifier: DOID:229
Synonyms: Female Genital Disease; Female Genital Diseases; Gynecologic Disease; Gynecologic Diseases
Parent terms: is a reproductive system disease; is a Female Urogenital Diseases
Child terms with annotated genes: ectopic pregnancy (1); oocyte/zygote/embryo maturation arrest (26); preterm premature rupture of the membranes (4); vaginal disease (37); prolapse of female genital organ (305); amenorrhea (77); fallopian tube disease (6); vulvar disease (27); endometriosis (8539); uterine disease (11459); infertility (423); premenstrual tension (1); Adnexal Diseases (12160); Sexually Transmitted Diseases (241); Female Genital Neoplasms (14337)
